# embryonic hindgut morphogenesis

Organism: Canis lupus familiaris
Source: Gene Ontology annotations
Aspect: biological process
Evidence codes: IEA electronic annotation

The process in which the anatomical structures of the hindgut are generated and organized, during the embryonic phase.

Genes annotated directly (1):
- DACT1 (dishevelled binding antagonist of beta catenin 1): involved in, IEA

Identifier: GO:0048619
Parent terms: is a embryonic morphogenesis; part of hindgut morphogenesis
